microRNA set: cytoskeleton organization
Species: Homo sapiens
Database: miEAA, miRPathDB GO Biological process mature

microRNAs (40):
- hsa-miR-19a-3p
- hsa-miR-221-3p
- hsa-miR-199a-5p
- hsa-miR-106b-5p
- hsa-miR-96-5p
- hsa-miR-26a-5p
- hsa-miR-132-3p
- hsa-miR-130a-3p
- hsa-miR-187-3p
- hsa-miR-124-3p
- hsa-miR-429
- hsa-miR-200b-3p
- hsa-miR-155-5p
- hsa-miR-193b-3p
- hsa-miR-130b-3p
- hsa-miR-4468
- hsa-miR-20b-5p
- hsa-miR-615-3p
- hsa-miR-206
- hsa-miR-133b
- hsa-miR-17-5p
- hsa-miR-205-5p
- hsa-miR-149-5p
- hsa-miR-135a-5p
- hsa-miR-452-5p
- hsa-miR-20a-5p
- hsa-miR-1-3p
- hsa-miR-487a-3p
- hsa-miR-223-3p
- hsa-miR-92a-3p
- hsa-miR-153-3p
- hsa-miR-324-5p
- hsa-miR-663a
- hsa-miR-200c-3p
- hsa-miR-21-5p
- hsa-miR-181a-5p
- hsa-miR-126-3p
- hsa-miR-99b-3p
- hsa-miR-222-3p
- hsa-miR-34a-5p
